Disease: cataract 41
Species: Xenopus tropicalis
Database: Alliance of Genome Resources disease annotations
Description: A cataract that has material basis in heterozygous mutation in the WFS1 gene on chromosome 4p16.
Identifier: DOID:0110241
Synonyms: Cataract 41, Congenital Nuclear Type; Cataract, Nuclear Total; CTRCT41
Parent terms: is a autosomal dominant disease; is a cataract
Evidence codes: IEA electronic annotation

Associated genes (1):
- wfs1 (Wolfram syndrome 1 (wolframin)): implicated via orthology, IEA based on WFS1 (Hsa)
